Organism: Aspergillus nidulans FGSC A4
Source: Gene Ontology annotations
Aspect: biological process
Evidence codes: IBA biological aspect of ancestor; IEA electronic annotation

Genes annotated directly (1):
- hir3 (protein hir3): involved in, IBA; IEA

Genes annotated directly: involved in, IEA (22):
- hulA
- gcnE (histone acetyltransferase GCN5)
- ANIA_01219 (putative nuclear localization protein)
- hat1 (histone acetyltransferase catalytic subunit HAT1)
- spt4 (transcription elongation factor SPT4)
- adaB (chromatin-binding transcription regulator ADA2)
- eaf3
- ANIA_04239
- ANIA_08876 (putative cell cycle checkpoint protein Rad17)
- htz1 (histone H2AZ)
- ANIA_01188 (U2 snRNP complex subunit CUS2)
- ANIA_06896 (BRCT domain protein)
- hdaA (histone deacetylase HDA1)
- pob3
- ANIA_04894 (SAGA histone acetyltransferase complex subunit SPT7)
- hir1 (putative histone transcription regulator Hir1)
- asf1 (protein asf1)
- ANIA_08258 (E2 ubiquitin-conjugating protein UBC7)
- ANIA_00668 (SAGA-associated factor 29 family protein)
- ANIA_00253 (DNA topoisomerase 1)
- ANIA_08807 (H3 histone acetyltransferase RTT109)
- ANIA_08232 (TATA-binding protein-associated factor TAF6)

Genes annotated directly: involved in, IBA (8):
ANIA_04570, ANIA_02434, ANIA_05570, epl1, ANIA_09126, ANIA_02255, ANIA_02857, htbA

Further genes annotated to more specific terms (148):
ANIA_03926, set9, ANIA_01024, ANIA_02670, ANIA_05911, areA, ANIA_02095, ANIA_05992, ANIA_10043, ANIA_04229, ANIA_00745, ANIA_05643, nap1, nimA, ANIA_01984, ANIA_03785, rmtA, ANIA_03619, ANIA_05093, hosA, ANIA_01635, ANIA_01929, ANIA_08187, ANIA_07246, ANIA_05345,
ANIA_10256, ANIA_10915, ino80, ANIA_07831, ANIA_05998, ANIA_10408, ANIA_00226, ANIA_10649, set2, nhp6, skpA, ANIA_08170, ANIA_02616, ANIA_03834, ANIA_05253, ANIA_00083, ANIA_05640, hhfB, ANIA_11067, arp6, ANIA_00348, ANIA_09100, ANIA_06988, clrD, ANIA_00288,
ANIA_02557, spt6, ANIA_03471, ANIA_10635, ANIA_10846, ANIA_01729, ANIA_10632, rscE, ANIA_04862, ANIA_08576, jhd1, ANIA_04764, ANIA_10191, aof2, ANIA_02487, ANIA_00134, ANIA_03096, AN10449, ANIA_06638, ANIA_02713, rvb1, ANIA_10497, ANIA_01905, ANIA_09399, ANIA_10089,
ANIA_03451, AN1226, ANIA_07499, ANIA_06260, ANIA_06121, ANIA_06651, ANIA_05456, ANIA_01782, ANIA_07103, ANIA_00376, ANIA_09359, ANIA_01956, ANIA_03448, ANIA_02973, arp4, ANIA_06966, ANIA_03930, ANIA_04320, ANIA_00556, swr1, ANIA_04360, ANIA_05995, ANIA_02054, nirA, ANIA_06600,
set1, ANIA_05099, ANIA_07905, ANIA_10103, ANIA_03038, ANIA_07303, ANIA_00808, ANIA_08211, esa1, ANIA_05871, AN10560, AN7461, dot1, ANIA_03825, ANIA_06675, alcR, ANIA_08236, hhoA, AN11873, ANIA_03071, rpdA, ANIA_06828, ANIA_01255, spt16, rvb2,
ANIA_01416, ANIA_09116, htaA, ANIA_07440, cdcA, ANIA_02278, creA, ANIA_07297, swc4, ANIA_02485, ANIA_03907, ANIA_00219, ANIA_03668, ANIA_01504, ANIA_07019, yaf9, hhfA, acnA, ANIA_07475, ANIA_02491, ANIA_05025, ANIA_07846, ANIA_01060

GO term: chromatin organization
The assembly or remodeling of chromatin composed of DNA complexed with histones, other associated proteins, and sometimes RNA.
Identifier: GO:0006325
Synonyms: chromatin organisation; establishment of chromatin architecture; establishment or maintenance of chromatin architecture
Parent terms: is a cellular component organization
Child terms with annotated genes: nucleosome assembly (10); DNA replication-dependent chromatin assembly (7); chromatin remodeling (155); CENP-A containing chromatin assembly (5); heterochromatin organization (45); chromatin looping (1); nucleolar chromatin organization (12)
